HMDB Metabolites of Enzymes
Organism: Homo sapiens
Source: Harmonizome
Biomolecular interactions between metabolites and proteins, such as processing enzymes, curated from literature

2-Methyl-3-hydroxybutyryl-CoA: ECHS1, EHHADH, HADH, HADHA, HSD17B10, HSD17B4
Telmisartan: ABCB1, ABCC2, ABCG2, AGTR1, CYP2C19, PPARG
Suprofen: CYP2C9, PTGS1, PTGS2, UGT1A1, UGT2B7
5-Diphosphoinositol pentakisphosphate: NUDT11, NUDT3, NUDT4, PPIP5K1, PPIP5K2
(S)-Hydroxydecanoyl-CoA: ECHS1, EHHADH, HADH, HADHA, HSD17B10, HSD17B4
Adenosine phosphosulfate: BPNT1, BPNT2, PAPSS1, PAPSS2, SLC35B2, SLC35B3
D-Glucuronic acid 1-phosphate: UGT1A1, UGT1A4, UGT1A6, UGT1A9, UGT2B4, UGT2B7
  A uronic acid phosphate consisting of D-glucuronic acid having a phosphate group attached at the 1-position. (Chemical Entities of Biological Interest Ontology, CHEBI_35145)
Ubiquinone 6: COQ3
  A ubiquinone compound having a (2E,6E,10E,14E,18E)-3,7,11,15,19,23-hexamethyltetracosa-2,6,10,14,18,22-hexaen-1-yl substituent at position 2. (Chemical Entities of Biological Interest Ontology, CHEBI_52971)
Finasteride e: AKR1D1, CYP3A4, CYP3A5, CYP3A7, SRD5A1, SRD5A2
UDP-L-iduronate: UGT1A1, UGT1A4, UGT1A6, UGT1A9, UGT2B4, UGT2B7
  A nucleotide-sugar oxoanion arising from deprotonation of the diphosphate and carboxy groups of UDP-L-iduronic acid; major species at pH 7.3. (Chemical Entities of Biological Interest Ontology, CHEBI_58233)
Losartan N2-glucuronide: UGT1A1, UGT1A4, UGT1A6, UGT1A9, UGT2B4, UGT2B7
(3a,5b)-24-oxo-24-[(2-sulfoethyl)amino]cholan-3-yl-b-D-Glucopyranosiduronic acid: UGT1A1, UGT1A4, UGT1A6, UGT1A9, UGT2B4, UGT2B7
(3S)-3-Hydroxyadipyl-CoA: ECHS1, EHHADH, HADH, HADHA, HADHB
  A polyol that has formula C27H44N7O20P3S. (Chemical Entities of Biological Interest Ontology, CHEBI_34002)
Alginic acid: UGT1A1, UGT1A4, UGT1A6, UGT1A9, UGT2B4, UGT2B7
3-Hydroxy-3-methylglutaryl-CoA: AUH, HMGCL, HMGCLL1, HMGCR, HMGCS1, HMGCS2
  An alpha,omega dicarboxyacyl-CoA that results from the formal condensation of the thiol group of coenzyme A with one of the carboxy groups of 3-hydroxy-3-methylglutaric acid. (Chemical Entities of Biological Interest Ontology, CHEBI_11814)
UDP-D-galacturonate: UGT1A1, UGT1A4, UGT1A6, UGT1A9, UGT2B4, UGT2B7
(3a,5b,7a,12a)-24-[(carboxymethyl)amino]-1,12-dihydroxy-24-oxocholan-3-yl-b-D-Glucopyranosiduronic acid: UGT1A1, UGT1A4, UGT1A6, UGT1A9, UGT2B4, UGT2B7
Clodronate: PTGS2, SLC25A4, SLC25A5, SLC25A6
Artemether: CYP2B6, CYP2C19, CYP2C9, CYP2D6, CYP3A4, CYP3A5
Torasemide: CYP2C19, CYP2C8, CYP2C9, PTGS1, SLC12A1
  An N-sulfonylurea obtained by formal condensation of [(3-methylphenyl)amino]pyridine-3-sulfonic acid with the free amino group of N-isopropylurea. (Chemical Entities of Biological Interest Ontology, CHEBI_9637)
Elatoside I: UGT1A1, UGT1A4, UGT1A6, UGT1A9, UGT2B4, UGT2B7
